Transcription factor: BSX (brain specific homeobox)
Species: Homo sapiens
Database: ChEA3 tissue library, lymphatic
Content: genes co-expressed with the factor in samples of this tissue

Co-expressed genes (300):
S100A7P3, OR9G4, OR10G5P, CLDN17, RP11-220H4.2, TCEAL4P1, REXO1L5P, RP11-278L15.4, SPANXN3, MTCO2P32, RP11-93K22.7, RP11-22N12.2, RP11-805L22.1, LCE4A, NIP7P1, TGIF2LY, OR4A17P, LALBA, OR10D5P, GAPDHP53, POLR3KP1, SIGLEC21P, RP1-272E8.2, TRIM77BP, MEMO1P5,
SLC25A1P4, OR4A12P, RP11-1081L13.3, RP11-265D19.8, OR5AL1, MTND1P18, WARS2P1, RP11-719L21.1, RP11-432M8.3, RP11-736K12.1, NDUFB8P1, RP3-344J20.3, SETD6P1, KRT8P38, AP000435.3, RP11-432M8.2, OR4K14, OR7K1P, ZNRF4, OR7D4, RP4-593A12.1, HNF4GP1, CTD-2062O1.1, HSPE1P14, RPL12P45,
RP11-260A9.1, USP17L13, RARRES2P6, NPS, RP3-491M17.1, IMP3P1, OR2S2, KRTAP26-1, RP11-347H15.6, RP11-8L8.1, AC005559.3, GRAMD4P5, RP11-222O23.1, AC114814.2, KRTAP1-3, KRT16P5, AC000362.1, AC007136.1, HSFY1P1, RAET1M, RP5-947P14.2, RP11-748H22.2, OR10U1P, RP11-173M1.3, OR7E121P,
CST8, OR5M3, RP1-305G21.1, MTCO1P52, KRTAP19-2, RP11-600G3.1, RP4-560B9.5, OR8K5, OR4A21P, OR4A42P, RP11-598D12.5, RP11-485B17.3, MTCO2P25, SSU72P6, SSX14P, OR6C65, IFNA17, OR8I1P, OR2U1P, ZYG11AP1, KRTAP19-4, CH17-223I5.1, KRTAP13-1, RP11-955H22.2, RP5-1068H6.1,
FAM8A2P, RP11-583F24.4, VN1R6P, ROBO2P1, OR2J1, SEPTIN14P1, PRAMEF35P, OR4D11, RP11-296C13.1, OR2B3, FKBP4P8, LCE1D, KRTAP20-3, DEFB115, RP11-46D6.5, OR5M4P, KRTAP23-1, OR4C49P, RP11-355B11.1, WBP1LP10, RP11-2L13.1, PRYP2, NDUFA12P1, OR4S2, OR8U8,
KRTAP27-1, TOMM22P2, TSPY9, CH17-223I5.10, RP1-192P9.1, KRTAP3-3, OR9G1, AC037482.2, CXADRP1, AC011225.1, TRIM51G, ABC13-48559800H2.2, RP11-388M20.7, RP11-583F24.3, KRTAP4-2, RP1-139D8.6, KRTAP9-8, OR51G2, HMGB1P32, OR5AP2, RPS17P11, OR11H6, RP11-1217F2.19, AC093787.1, RP11-485B17.5,
RP11-549A6.1, OR51F5P, HLA-N, OR5V1, CTB-187L3.1, RP11-407N17.2, RFPL4AP5, OR7E43P, KRTAP9-12P, RPS3AP17, FGF4, FAM47B, IGHVIII-13-1, SSX19P, RP11-1396O13.15, DEFB129, RP11-361A23.2, RP1-43O17.2, OR6C70, RP13-147D17.1, OR5M7P, OR52E3P, OR4D8P, RP11-75A5.1, KRTAP6-2,
RP11-812E19.13, RP5-1108M17.5, RP11-321E2.2, SIGLEC26P, REG1CP, PRAMEF29P, UQCRHP4, RP11-120I21.3, RP11-505O17.1, RP11-359P18.2, OR8K3, RP11-338N12.1, RP11-812E19.10, AL355480.1, DEFB107A, RP11-216N14.10, OR7A11P, DEFB134, RP11-539D10.1, MKNK2P1, OTOP1, RP11-534P19.1, OR6C76, VN1R70P, OR5B3,
RP11-157B13.13, RP11-157B13.3, KRTAP22-1, ATP5MC1P8, KRTAP19-7, CTB-60E11.11, OR4G11P, TRIM51DP, KRTAP24-1, RP11-432M8.11, OR8U3, OR4A1P, OR8K1, CDY11P, CTD-2272G21.1, NANOGP9, RP11-366M4.6, RP11-518K17.4, OR9I1, RP11-468N14.4, UQCRFS1P2, RP1-32I10.11, LCE3B, LCE2B, RP11-552J9.12,
RP11-191H23.1, TSPY13P, FXYD6P3, PABPC1P6, SSU72L4, RP11-271K11.6, OR10X1, RP1-8B22.2, CTD-2335O3.2, PYY3, RP11-775E10.1, ARF1P3, FOXR2, IGLV3-15, EXOGP1, GARS1P1, PRAMEF5, DEFB114, HIGD1AP12, RP11-273P3.1, PCNPP2, OR4K13, OR11K2P, SSU72L5, SSX11P,
OR4C50P, RPS29P13, UBFD1P1, RP11-68D16.1, ARL5AP1, DNM1P17, C2orf69P4, RP11-326K13.2, H2BW1, OR4M2, SLC29A4P2, LRRC30, CTC-499B15.1, VN1R87P, AC013467.1, KRTAP19-6, DUX4L45, AC139712.2, TSPY11P, IGHVII-15-1, RP11-286H14.1, RP11-496B10.1, MRPL50P1, RP5-859I17.2, NPVF,
OR7E155P, RP11-65B23.5, OR51J1, PAGE3, KRTAP19-1, AC004006.2, RP11-111F5.1, SSU72L3, SSX8P, AC138623.1, OR5K4, TAS2R38, RPL30P16, CST9, RP11-528M18.3, RP11-791G16.5, KRTAP1-4, RP11-316M21.9, AC016908.1, WFDC10A, RP13-34L8.7, SBK2, RP11-134G8.2, OR7G3, RP11-281B1.2
